# LHX8

Organism: Mus musculus
Source: Enrichr library JASPAR PWM Mouse 2025
Set type: genes with a predicted binding motif of a transcription factor near the promoter
Resource: https://jaspar.elixir.no/

Genes (1145):
A1cf, A3galt2, Aadac, Aadacl2, Aadacl4, Aasdh, Abca4, Abcb1b, Abcb5, Abcb7, Abcc2, Acadl, Acbd7, Ace2, Acod1, Acot9, Acox3, Acp6, ACSM2B, Actl10, Adam20, Adam21, Adamdec1, Adar, Adcy8,
Add3, Adh7, Adora3, Afap1, Agap2, Agr2, Ak9, Akain1, Akr1b10, Akr1e1, Alas2, Alg3, Alkal1, Alyref, Ambn, Amigo2, Ang, Angptl1, Angptl3, Ankef1, Ankrd22, Ankrd37, Ankrd40, Anp32a, Anxa10,
Anxa3, Ap4s1, Ap5m1, Apbb1ip, Apex2, Apobec2, Apol7a, Apold1, Apool, Aqp4, Arap2, Arhgap32, Arhgap36, Arid5a, Arl13b, Armcx1, Armcx3, Armcx4, Asb17, Asb4, Asb8, Ascl4, Asns, Aspm, Astl,
Atg4c, Atoh7, Atp11b, Atp5f1b, Atp6ap2, Atp6v0a1, Atp6v0d2, Atp6v1h, Atp7b, Aurkb, Aven, Avpr1a, B3glct, B3gnt5, Baiap2, Baz1a, Bcap29, Bcas2, Bcl2l15, Bclaf3, Bdp1, Bglap, Bloc1s6, Blvra, Blzf1,
Bms1, Bphl, Bpifb6, Bpifc, Brca1, Brcc3, Brd3, Btf3l4, Btla, C1ql2, C1s1, Cabs1, Cacna1d, Cacnb2, Calb1, Calm1, Capza1, Catspere1, Catsperh, Ccdc126, Ccdc172, Ccdc179, Ccdc181, Ccdc194, Ccdc201,
Ccdc32, Ccdc89, Cckar, CCL21, Ccl27a, Ccnb3, Ccr1, Ccr3, Cct4, Cd160, Cd163, Cd200r1, Cd300lf, Cd40lg, Cd55, Cd59a, Cdc25a, Cdc5l, Cdh10, Cdh12, Cdh19, Cdk16, Cdk20, Cdkal1, Celf1,
Cenpl, Cenpw, Cerkl, Ces1g, CES2, Cfap210, Chchd2l2, Chd9, Chga, Chia1, Chrna5, Chrna6, Churc1, CHURC1-FNTB, Clca2, CLCA4, Clcn7, CLDN34, Clec12a, Clec16a, Clec2d, CLEC4C, Clhc1, Clint1, Clk4,
Clptm1, Clxn, Cmc4, CMTM2, Cnga1, Cnot6l, Cnot7, Cnpy4, Col11a2, Col3a1, Colec10, Copa, Copb1, Cops3, Cops6, Cox16, Cox17, Cox5a, Crisp1, Crisp2, Crisp3, Crispld1, Csmd3, Csn1s1, Csta1,
CTAG1B, Ctbs, Cul2, Cwc22, Cwf19l2, Cyb5b, Cylc2, Cyld, CYP2A7, CYP3A5, CYP4F12, Cyp7a1, D2hgdh, Dand5, Dars2, Daw1, Dcbld2, Dcn, Dct, Dctn3, Ddi1, Ddx18, Ddx23, Defa6, DEFB105B,
DEFB107A, DEFB110, DEFB113, DEFB116, DEFB130B, DEFB4B, Dennd10, Dennd4a, Dgkb, Dhrs7c, Dhx32, Diaph2, Dipk1b, Dipk1c, Diras2, Dlgap1, Dmtf1, Dnah5, Dnph1, Dpep2, Dppa3, Dpy30, Drd3, Drgx, Dsg1a,
Dthd1, Dync1i2, DYNLT2, Dzank1, Ear3, Edn1, Eef1akmt4, Egfl7, Ehbp1, Eif1ax, Eif4e, Ell2, Emc9, Eml6, Enam, Endog, Enpp3, Ensa, Eomes, Epc2, Epgn, Epha3, Ermard, Etv3, Evi2a,
Exosc4, F13b, Fabp2, Fabp9, Fam170a, Fam228b, Fam32a, FAM9B, Fastkd5, Fbxl5, Fbxo34, Fbxo46, Fbxw20, Fcer2a, Fcrl1, Fezf2, Fhit, Firrm, Fis1, Fmo1, Fmo4, Fmr1nb, Fndc7, Foxg1, FPGT-TNNI3K,
Fpr2, Frmpd4, Fsd2, Fshb, Fstl5, Fundc2, Fzd2, G2e3, Gabrg1, Gal3st3, Gal3st4, Galnt5, Gapdh, Gatc, Gbp2, Gca, Rgs16, Gemin5, Gfap, Gfral, Glipr1, Glipr1l2, Glyat, Cycs, Gmpr2,
GNG5B, Gp2, Gpatch4, Gpkow, Gpm6a, Gpr18, Gpr65, Gpr75, GPR75-ASB3, Gpx1, Gpx4, Gramd1c, Gramd2b, Grem2, Grid2, Grm5, Grxcr2, Gsdmc, Gspt2, Gsta5, Gstm1, Gtf2e2, GTF2H2C, Gtpbp1, Gzf1,
Gzmb, H2al3, H2bc4, H4C15, Hand2, Hao1, Havcr1, Havcr2, Hc, Hcfc1r1, Hdgf, Helq, Hey2, Hif1an, Hikeshi, Hinfp, Hipk4, Hmgn5, Hmgxb4, Hnrnpc, Hoxb3, Hrk, Hsd17b4, Hsd3b1, Hspa9,
Iapp, Ibsp, Idi1, Idi2, Ifna7, Ifrd1, Ift52, Igfn1, Igsf1, Il11ra1, Il17d, Il17f, Il18, Il18rap, Il1rapl1, Il1rl2, Il21, Il23r, Il36rn, Immp2l, Imp4, Impa1, Ing1, Inhba, Inhca,
INS, Intu, Iqcb1, Irgm1, ISOC2, Itgbl1, Itih2, Itm2c, Jagn1, Jchain, Jpt2, Kbtbd6, Kcnab1, Kcnh8, Kcnj13, Kctd14, Kdg4, Kdm4c, Kera, KHDC1L, Kif18a, Kifap3, Klhl20, Klhl8, Klk1,
Klk12, Klrc1, Klrk1, Kmt5c, Knl1, Krt222, Krt25, Krt28, KRTAP10-11, KRTAP13-2, KRTAP13-3, Krtap24-1, Krtap3-3, KRTAP4-12, KRTAP4-3, KRTAP4-5, Kti12, Ktn1, L3mbtl4, Lamtor4, Lancl2, Lap3, Laptm4b, Lbx1, Lce1m,
Ldlr, Leng8, Leprot, Lgals12, Lipf, Lipi, Lipm, Lipt2, Lmod3, Lnx1, LOC107987479, LOC112694756, LPA, Lpar4, Lpar6, Lpin2, Lrguk, Lrp10, Lrrc10, Lrrc18, Lrrc19, LRRC37A2, Lrrc47, Lrrtm3, Lsm10,
Lsm14a, Lum, Lurap1l, Luzp2, LY6S, Ly96, Lyg1, Lyn, Lzic, M6pr, Mab21l1, Macc1, Mad1l1, Magea10, Mageb16, Mageb18, Mageb5, Mageb6-ps, MAGED4, Malrd1, Maml2, Manbal, Mapk1ip1l, Mapkap1, Marchf2,
Matr3, Mbd1, MBD3L5, Mbnl1, Mc2r, Mcm10, Med27, Med30, Medag, Mettl15, Mettl18, Mettl21c, METTL2B, Mfsd12, Mgam2-ps, Mia3, Mindy4b-ps, Miox, Mknk1, Mmp12, Mmp27, Mogat1, MORC2, Mpg, Mphosph8,
Mplkip, Mpzl2, Mrgprx1, Mrpl11, Mrpl13, Mrpl15, Mrpl35, Mrpl40, Mrpl41, Mrpl45, Mrps18c, Mrps31, Mrps33, Mrps35, Ms4a14, MS4A6A, Ms4a7, Msantd5, Msl3l2, Msrb2, Mtdh, Mterf2, Mtfr2, Mtmr2, Mtpap,
Muc15, Musk, Mvb12a, Mybpc1, Myef2, Mylk3, Myrfl, N4bp2, Napg, Nat8, Nav2, Nbdy, Nckap5, Ndufaf1, Nedd8, Nedd9, Neu3, Neurod1, Neurod6, Nfib, Nhlh2, Nipsnap3a, Nkx1-1, Nkx2-5, Nlrp4e,
Nlrp9b, Nme7, Nme9, Nmnat1, Nms, Noazfp, Nono, Nox4, Npvf, Nsfl1c, Ntn1, Nts, Nucks1, Nudt1, Nudt12, Nup43, Nup93, Nwd2, Nyap2, Oc90, Odam, Ogfrl1, Ogt, Olfm4, Olr1,
Opalin, OPN1MW3, Or10a2, Or10a3, OR10AG1, Or10c1, Or10d3, Or10g3, Or10g6, Or10g9, OR10H2, Or10p1, Or10q1, Or10s1, Or10w1, Or10x1, Or10z1, Or11g2, Or11h4, Or11h6, Or11h7, OR12D3, Or13c3, OR13C8, Or13g1,
Or13j1, OR14A2, OR14C36, Or14j1, Or1b1, Or1j1, Id3, Or1n1, OR2A1, Or2a12, Or2ag2, OR2AJ1, OR2AK2, OR2AP1, Or2b11, Or2d3, Or2f2, Or2h1, Or2l13, OR2T5, Or2t6, OR2T7, OR2T8, Or2v2, Or2w1,
Or2y1, Or3a1, OR4A16, Or4a47, Or4b1, Or4c11, Or4c12, Or4c15, OR4C16, OR4C45, OR4C46, OR4C6, Or4d10, Or4d11, Or4d5, Or4f15, Or4f17, OR4F29, Or4f6, Or4k1, Or4k15, Or4l1, Or4p4, Or4q3, Or4s2,
OR4X2, Or51b6, Or51f1, Or51f2, Or51g1, Or51q1, Or51s1, Or52a5, Or52b4, Or52e4, Or52n2, Or52n4, Or52n5, Or52r1, Or52w1, Or56a3, Or5a1, OR5AC2, Or5al1, Or5an1, Or5as1, Or5b12, OR5B2, Or5b3, Or5d14,
Or5d18, Or5d3, OR5F1, OR5H15, Or5i1, OR5J2, Or5k3, OR5K4, OR5L1, OR5M1, Or5m11, Or5m3, Or5m8, Or5m9, OR5P2, OR5P3, OR5T2, OR5T3, OR5W2, Or6b3, Or6c1, Or6c3, Or6c65, Or6c70, Or6c75,
Or6c76, Or6k2, Or6k3, Or6n2, Or6x1, OR7A17, OR7D4, OR7E24, OR7G1, OR7G2, OR7G3, Or8a1, Or8b12, Or8b3, Or8d1, Or8d2, OR8G3, OR8G5, OR8H3, Or8i2, Or8k3, OR8K5, OR8U1, Or8u3, Or9a2,
Or9g4, OR9G9, Or9i1, Or9k2, Or9q1, Osgepl1, Otud6b, P2ry14, Pate3, Pcdh18, Pcdha1, Pcdha10, Pcdha4, Pcdha5, Pcdha8, Pcdha9, Pcdhac2, Pcdhb14, Pcdhb3, Pcdhb4, Pcdhb5, Pcdhb6, Pcdhb7, Pcdhga11, Pcdhga5,
Pcdhga7, Pcdhga8, Pcdhgb5, Pced1b, Pclaf, Pclo, Pcp2, Pdcd1lg2, Pde1a, Pdlim3, Pdzk1, Peds1, Pex2, Pfn4, Pgap1, Phactr1, Phf11, Phospho2, Phyhipl, Pik3c2g, Pik3c3, Pik3cg, Pkd2l2, Pkhd1l1, Pkig,
Pla2g2d, Pla2g4c, Plat, Plpp3, Plppr2, Plscr1, Plscr4, Pmch, Pmel, Pmepa1, Pnkd, Poc1b, Poc5, Polg2, Polr1b, Polr2k, Polr3b, Pop5, Pot1a, Potefam1, Pou2af2, Ppm1k, Ppp1r1c, Ppp1r3g, Ppp4r3c1,
Ppt1, PRAMEF7, Prdm1, Prkab1, Prkci, Prl, Prps1l1, PRR23B, Prr27, Prr9, Prss2, Prtg, Psmc1, Pstpip2, Pter, Pth2r, Ptp4a1, Ptprb, Ptprq, Ptrhd1, Pxt1, Pzp2, Qpct, Qrfpr, Rab18,
Rab39b, Rack1, Rad51b, Rad54b, Rap2b, Rasl11a, Rbbp5, Rbbp9, Rbm22, Rbm4, Rbm42, Rbm47, Rbm8a, Rbmxl1, RBMY1D, Rcan3, Rcbtb2, Rcor1, Rdh16, REG1B, Rerg, Retnlb, Rfx8, Rgs18, Rgs6,
Rhog, Rlbp1, Rlig1, Rmdn2, Rmp64, Rnaseh2b, RNF113A, Rnf121, Rnf150, Rnf25, Rnf7, Robo3, Rorc, Rpap2, Rpl22l1, Rpl23a, Rpl28, Rpl36al, Rplp1, Rplp2, Rpn2, Rragc, Rtca, Rtl8c, S100a9,
Sall4, Sass6, Cd36, Scg2, Scn2a, Scpppq1, Sdf2, Sel1l, Selenoi, Selenop, Selenot, Sema3a, Senp2, Septin11, SERPINA3, SERPINB1, Serpinb10, Serpinb2, SERPINB3, Serpinb6a, Serpinb8, Serpinb9, Serpinc1, Serpini2, Sfmbt2,
Sft2d1, Sft2d3, SFTPA2, Sp5, Sgcg, Sgms2, Sh2d1b1, Shcbp1l, Siah3, Siglecl1, Sil1, Sirpb1a, Slamf6, Slc10a2, Slc11a2, Slc12a9, Slc14a2, Slc16a4, Slc17a6, Slc22a16, SLC22A9, Slc24a4, Slc26a1, Slc26a7, Slc28a1,
Slc35f6, Slc48a1, Slc4a10, Slc4a4, Slc52a3, SLC60A2, Slc6a16, Slc6a2, Slc7a13, SLCO1A2, Slitrk1, Slpi, Smarcad1, Smco3, SMIM10L2B, Smim12, Smim17, Smim39, Smim40, Snd1, Snrnp27, Snrpb2, Sp8, Sp9, Spag6,
Spam1, Spata13, SPATA31F1, Spata4, Spata7, Spata9, Spesp1, SPIN2B, Spink5, Spink6, Spink8, Spock3, Spop, Spta1, Sptssb, Srms, Srp54a, Ssbp1, Ssbp3, Ssmem1, SSX4B, ST20-MTHFS, St3gal5, Stk36, Stk4,
Stradb, Strc, Stx12, Stx18, Stx19, Stx6, Stx8, Styx, Suclg1, Sucnr1, Sult1e1, Sult2a1, Svs3a, Sycp2, Sycp3, Synpo2, Syt16, TAAR8, Taf1b, Taf6, Taf7, Tamm41, TAS2R10, TAS2R13, TAS2R14,
Tas2r142-ps5, Tas2r146-ps1, TAS2R4, TAS2R60, TAS2R7, Tbc1d1, Tbpl2, Tc2n, Tceal6, Tcerg1, Tchhl1, TCL1B, TCP10L, Tent5d, Tes, Tesk2, Tet3, Tex13d, Tfeb, Tgfbrap1, TGIF2LY, Tgm7, Thoc1, Tinagl1, Tm4sf4,
Tm9sf4, Tmbim1, Tmeff2, Tmem100, Tmem119, Tmem126b, Tmem212, Tmem213, Tmem217, Tmem225, Tmem232, Tmem260, Tmem69, Tmem72, Tmem74, Tmem92, Tmigd3, Tmprss11d, Tmx3, Tnfsf15, Tnfsf4, Tnk2, Tnmd, Tnrc6a, Top3b,
Topbp1, Tpp2, Trak2, Trappc3l, Trat1, Trdn, Triap1, TRIM22, Trim25, Trim31, Trim44, Trim5, Tshb, Ttc23, Ttc29, Ttc34, Ttr, Tubb4a, Tyr, Tyrp1, Ubap1l, Ube2v2, Ubox5, Ugt1a7c, Uhmk1,
Vangl2, Vapb, Vldlr, Vma22, VN1R4, VN1R5, Vpreb1a, Vps37c, Vwa5a, Vwf, Wdr38, Wdr44, Wdr49, Wt1, XNDC1N, Yipf7, Ypel1, Zbed3, Zfhx4, Zfp146, Zfp207, Zfp212, Zfp428, Zfp507, Zfp536,
Zfp609, Zfp652, Zfp655, Zfp750, Zic3, Zkscan1, ZNF233, ZNF25, ZNF282, ZNF334, ZNF34, ZNF429, ZNF446, ZNF724, ZNF780A, ZNF850, Zranb1, Zrsr2, Zscan26, Zswim8
